autosomal recessive spinocerebellar ataxia 22
Homo sapiens, Alliance of Genome Resources disease annotations

An autosomal recessive cerebellar ataxia that has material basis in homozygous or compound heterozygous mutation in the VWA3B gene on chromosome 2q11.2.

Identifier: DOID:0111614
Synonyms: SCAR22; VWA3B-RELATED CONDITION
Parent terms: is a autosomal recessive cerebellar ataxia
Evidence codes: IAGP association of genotype and phenotype

Associated genes (1):
- VWA3B (von Willebrand factor A domain containing 3B): implicated, IAGP
